Organism: Mus musculus
Source: CellMarker 2.0
Tissue: Airway
Condition: normal

Marker genes (1):
- act (adult cataract): experiment (PMID 35319981)

Cell type: Airway cell, Airway
Papers: A transcriptomics-guided drug target discovery strategy identifies receptor ligands for lung regeneration. Science advances 2022 (PMID 35319981)
